Organism: Homo sapiens
Source: DISEASES (Jensen lab), knowledge channel; confidence from 1 to 5

Genes annotated directly: confidence 4, UniProtKB-KW (261):
SNF8 PIGK PRRT2 UGP2 ATP6V0C CNTN2 ATP1A1 MARCHF6 AFG2A ATP2A2 TUBGCP2 POLG RBMX PLPBP HDAC4 USP25 UGDH FGF12 SLC38A3 TRAPPC10 PCDH19 CNTNAP2 DEAF1 THAP11 GABRA2
CHKA PIGH SLC45A1 EML1 SYN1 NEUROD2 SPTAN1 CLN8 SV2A NRROS SLC9A6 ATP6V1A AP3B2 CPSF3 PPFIBP1 SARS1 SLC1A4 SRPX2 GABRB2 ATP6V0A1 UFSP2 SLC35A3 GABRA3 GABRA5 DOCK7
TRAPPC6B SETD1B SLC31A1 NSRP1 TIMM50 PIGP PHACTR1 IRF2BPL YWHAG SLC6A1 KCNJ10 MT-ND1 PACS2 DIAPH1 CLCN3 OXR1 TSC2 EIF2S3 FAR1 GOSR2 TP53RK PRICKLE2 CUX2 AARS1 NSF
SLC13A5 PHF21A DCX ARHGEF9 CAD RAPGEF2 CDK19 ABCA2 PUM1 CUL3 SNIP1 HID1 KCNK4 PAK1 IER3IP1 NUP133 RTN4IP1 GLUL AGO1 ZNF526 KCNA2 PPP3CA PIGF CNPY3 GRIN2B
YRDC CNNM2 CYFIP2 ST3GAL3 HTRA2 SLC2A1 MTOR AFG2B KCNH1 ROGDI DLL1 LNPK PHF6 GRIN1 CHD5 MAST3 ATIC KCNMA1 ARV1 VPS50 GAL SLC7A6OS EXOC8 DMXL2 ZEB2
TMEM222 RORB NCDN DENND5A KCNC2 USP7 AP2M1 CRELD1 GRIN2D MTHFS TNRC6A KCNT2 EXT2 NTRK2 CACNA1D RNF13 FZR1 CACNA1A MDH2 WASF1 CACNA1E CLPB ZNHIT3 HCN2 CLN5
SLC35A2 TPP1 KCNC1 HNRNPU TCF4 PIGS PTPN23 GNAI1 WDR73 MED11 SEMA6B GLS ATN1 PIGB OTUD6B P4HTM CACNA1B UBA5 PIGT SUOX VPS53 PIGQ NAGA SEPSECS ASAH1
VPS13A ACTL6B NECAP1 PIGN SETD1A SZT2 KCNH5 FBXO28 SIK1 SYNJ1 GUF1 CILK1 GRIN2A PIGU CPA6 NAPB RORA BCKDK YIPF5 CPLX1 ARFGEF1 KIF5A GAD1 SCN3A PARS2
YEATS2 NBEA ATP1A2 FLVCR1 CELF2 HCN4 SLC1A2 SLC32A1 CASR GON7 NACC1 ST3GAL5 RNF2 TSC1 RHOBTB2 ATP6AP2 CSNK2B CACNA1C PRDM8 EEF1A2 DALRD3 TCP1 NARS1 FRRS1L KCTD7
ADSL TIAM1 FGF13 WDR45B CERS1 TPRKB LAGE3 CACNA2D2 TRAK1 GRM7 NUP107 GRIK2 TRPM3 GRIA2 DHDDS PCDH12 GNAO1 MEF2C PI4K2A CCDC88A TRAPPC2L WDR4 OSGEP ADAM22 CACNA2D1
LMNB2 GABBR2 SAMD12 KCND2 ADRA2B EXOC7 VARS1 PNPO SCAF4 GOT2 ALG14

Genes annotated directly: confidence 5, MedlinePlus | confidence 4, UniProtKB-KW (52):
RELN, PLCB1, KCNQ3, CDKL5, GABRA1, NPRL2, ITPA, GABRD, PRICKLE1, WWOX, SCN9A, GABRB3, STXBP1, CHRNA4, ATP1A3, EPM2A, ALG13, QARS1, SCN1A, EFHC1, STX1B, CACNB4, SLC12A5, BRAT1, NPRL3,
SCARB2, HCN1, LGI1, CLCN2, SMC1A, GABRG2, SCN2A, SCN1B, SLC25A22, KCNT1, CACNA1H, ALDH7A1, TBC1D24, NHLRC1, DEPDC5, CHRNB2, GABRB1, KCNB1, PIGA, KCNQ2, SCN8A, PNKP, CHRNA2, CHD2, DNM1,
CSTB, ARX

Genes annotated directly: confidence 5, MedlinePlus (8):
- KARS1 (lysyl-tRNA synthetase 1)
- JRK (Jrk helix-turn-helix protein)
- CABP4 (calcium binding protein 4)
- MICAL1 (microtubule associated monooxygenase, calponin and LIM domain containing 1)
- FOXG1 (forkhead box G1)
- CRH (corticotropin releasing hormone)
- ALG3 (ALG3 alpha-1,3- mannosyltransferase)
- AIMP1 (aminoacyl tRNA synthetase complex interacting multifunctional protein 1)

Further genes annotated to more specific terms (15):
AANAT, ACTB, ACTG1, MT-TF, MT-TH, MT-TK, MT-TL1, MT-TP, MT-TS1, MT-TS2, MT-TT, NDP, PHGDH, SERPINI1, TWNK

Term: epilepsy
A brain disease that is characterized by the occurrance of at least two unprovoked seizures resulting from a persistent epileptogenic abnormality of the brain that is able to spontaneously generate paroxysmal activity and typically manifested by sudden brief episodes of altered or diminished consciousness, involuntary movements, or convulsions.
Identifier: DOID:1826
Synonyms: aura; auras; awakening epilepsy; convulsions; cryptogenic epilepsies; cryptogenic epilepsy
Parent terms: is a brain disease
Child terms with annotated genes: electroclinical syndrome (59); Baraitser-Winter syndrome (2); Pitt-Hopkins syndrome (1); Christianson syndrome (1); pyridoxamine 5'-phosphate oxidase deficiency (1); visual epilepsy (4); generalized epilepsy (8); focal epilepsy (12); Myoclonic Epilepsies (23); Febrile Seizures (7); early-onset epilepsy (1)
